Disease: Ataxia Telangiectasia
Species: Homo sapiens
Database: DisGeNET, all sources
UMLS: C0004135
Class: Disease or Syndrome

Score 0.3 or more (1):
- ATM (ATM serine/threonine kinase)

Score 0.1 to 0.3 (9):
AFP ATR CHEK1 H2AX NBN TP53 APTX NLRP2 C11orf65

Score below 0.1, mostly text-mined (374):
MRE11, CDKN1A, SETX, TRIM29, FXN, TCL1B, CHEK2, BRCA1, TRBV20OR9-2, TCL1A, CD38, ETV6, THY1, BRAF, BRCA2, MDM2, NPAT, SERPINA1, PRKDC, XRS, RAD50, FEV, ACAT1, AGT, BLM,
GADD45A, FANCD2, IGH, PIK3CA, PIK3CB, PIK3CD, PIK3CG, STK11, TSHR, IRS2, ISG15, SLC12A9, ACTB, FAS, ARSA, CAT, CCNB1, CD40, CD40LG, CDK1, DHFR, ERBB2, FN1, GH1, GRIA4,
GYPA, H1-0, HLA-DRB1, HPRT1, IL4, CXCL8, IRS1, JAK3, KRAS, LIG4, MMP9, MTCP1, MYC, PTCH1, CCL24, SLC1A5, TERF1, TG, TNF, TPO, CUL5, PPM1D, KAT5, CYSLTR1, PNKP,
DYNC2H1, COL26A1, RNF168, MIR30A, MIR421, ACACA, PARP1, ADRB2, AGTR1, AGTR2, AKT1, AKT2, ALOX5, ANGPT1, ANGPT2, BIRC2, BIRC3, APOC3, APOE, AR, SERPINC1, ATD, BAX, BCL2, BIK,
BMI1, BMP1, BTF3, BUB1, BUB1B, VPS51, CASP1, CASP3, CASP8, CASP9, CAV1, CCNH, CD5L, CD59, CD69, CDC25C, CDK2, CDKN2A, CES1, CRYAB, CRYGD, CSF1R, CSN2, CTLA4, CYP2D6,
DCK, DECR1, DLG4, DNMT1, DPYD, DRD2, E2F1, E2F3, EDN1, EGF, EGFR, ELANE, ETS1, EZH2, F9, FABP1, FANCA, FANCC, FCER1G, FCGRT, FOXO3, FLT3, FOS, FSHR, G6PD,
GAA, GABPA, GSTP1, GTF2H3, GTF2H4, GYPB, GYPE, HIF1A, HLA-DPA1, HLA-DPB1, HLA-DQB1, HLA-DRB3, HOXD13, HSPA1B, HSPA4, HSPA5, IFNA1, IFNA13, IFNB1, IGF1, IL1A, IL1B, IL2RG, ITGA2B, KPNA4,
LBR, LIG1, LIG3, LOX, LTC4S, MARS1, MAS1, MGMT, ATXN3, MMP2, MMP3, MSH2, MT-ATP6, MTHFR, MUC1, MUC4, MUC5AC, NCAM1, NFATC1, NFE2L2, NFKBIA, NME1, NPPA, PAH, ENPP2,
PLA2G4A, PLAT, PLK1, PML, PPARG, PRSS1, RELN, PSMB6, PSMB9, PSMC1, TAS2R38, PTGS1, RAB1A, RAD51, RAG1, RAG2, RASGRF1, UPF1, RET, RGS2, RPE65, RPS6KA3, SGCA, SLC2A1, SLC5A5,
SLC6A12, SLC15A1, SLC22A2, SNAP25, SNRPN, SOAT1, SOD1, SPTBN2, SSB, STAT3, STAT5B, SYP, TBXA2R, TBXAS1, TRA, TRB, TRG, TERC, TERT, TFRC, TGFB1, TGM2, TM7SF2, TOP1, TOP2A,
TP53BP1, TYMS, TYR, U2AF1, UVRAG, VEGFA, VHL, XPA, XRCC1, XRCC5, YY1, ZNF148, ARHGEF5, CCDC6, FOSL1, SMC1A, H4C9, H4C1, H4C4, H4C6, H4C12, H4C11, H4C3, H4C8, H4C2,
H4C5, H4C13, H4C14, TP63, TNFSF10, HESX1, APLN, TIMELESS, CCNB2, EXO1, PDLIM7, NCOR2, MDC1, UBE3C, HERPUD1, BMS1, KIAA0753, RANBP9, PSME3, GLYAT, CKAP4, STMN2, FSTL1, PTGDR2, TREX1,
KLRK1, IL17RA, SUMF2, HINFP, IFT172, FGF21, HAVCR1, INTU, IGHV3OR16-7, IGHV3-69-1, DLL1, SETD2, CD274, GPR132, IL22, TRAT1, H2BC12L, WRAP53, NEIL3, LRRC59, SLC30A10, RNPC3, ENAH, WDR35, IFT80,
WDR19, ACE2, CLSPN, XYLT2, SMAP2, NABP2, AAGAB, TTC21B, NHEJ1, SPSB1, ULBP2, SLC38A1, SESN2, ATRIP, PARP10, SLFN11, DTD1, H4C16, CANT1, RBM45, DCBLD2, HT, OR2AG1, PLB1, CNKSR3,
FSIP1, SLC30A8, CENPV, FLCN, TMEM196, ZC3H12D, MALAT1, C12orf75, IYD, MIR203A, PLF, MIR449A, H4C15, MUC5B, POTEF, MIR708, KLRC4-KLRK1, COMMD3-BMI1, PGR-AS1, LOC102723407, LOC102724334, LOC102724971, LOC110806263, H3P10
